protein-containing complex assembly
Xenopus tropicalis, Gene Ontology annotations

The aggregation, arrangement and bonding together of a set of macromolecules to form a protein-containing complex.

Identifier: GO:0065003
Synonyms: cellular protein complex assembly
Parent terms: is a cellular component assembly; is a protein-containing complex organization
Child terms with annotated genes: MHC protein complex assembly (7); peptide antigen assembly with MHC protein complex (7); SRP-dependent cotranslational protein targeting to membrane, signal sequence recognition (1); tubulin complex assembly (5); signal complex assembly (2); NADH dehydrogenase complex assembly (17); SCF complex assembly (2); COP9 signalosome assembly (2); synaptic vesicle priming (13); cytochrome complex assembly (24); protein-RNA complex assembly (99); myosin filament assembly (1); mitochondrial respiratory chain complex assembly (50); integrin activation (3); respiratory chain complex II assembly (4); SNARE complex assembly (5); proteasome assembly (11); pore complex assembly (11); COPII vesicle coat assembly (6); clathrin coat assembly (11); chaperone-mediated protein complex assembly (10); protein polymerization (38); protein complex oligomerization (85); kinetochore assembly (19); dense core granule priming (3); protein-DNA complex assembly (92); protein-lipid complex assembly (1); proton-transporting two-sector ATPase complex assembly (5); mitochondrial outer membrane translocase complex assembly (3); axonemal dynein complex assembly (22); podosome assembly (1); DNA repair complex assembly (4); heterotrimeric G-protein complex assembly (1); beta-catenin-TCF complex assembly (1); eukaryotic translation initiation factor 2 complex assembly (1); TORC1 complex assembly (1); RNA polymerase II core complex assembly (1)
Aspect: biological process
Further genes annotated only to more specific terms: 505
Evidence codes: IEA electronic annotation; ISS sequence or structural similarity

Genes annotated directly (4):
- atpaf1 (ATP synthase mitochondrial F1 complex assembly factor 1): acts upstream of or within, IEA
- dnajb14 (DnaJ heat shock protein family (Hsp40) member B14): acts upstream of or within, ISS
- drc1 (dynein regulatory complex subunit 1): acts upstream of or within, IEA
- drc2 (dynein regulatory complex subunit 2): acts upstream of or within, IEA
